Organism: Rattus norvegicus
Source: Gene Ontology annotations
Aspect: biological process
Evidence codes: IDA direct assay

Genes annotated directly (1):
- F7 (coagulation factor VII): involved in, IDA PMID:22309505

Further genes annotated to more specific terms (1):
Bcl2l1

GO term: response to astaxanthin
Any process that results in a change in state or activity of a cell or an organism (in terms of movement, secretion, enzyme production, gene expression, etc.) as a result of an astaxanthin stimulus.
Identifier: GO:1905217
Synonyms: response to (3S,3'S)-3,3'-dihydroxy-beta,beta-carotene-4,4'-dione
Parent terms: is a response to lipid
Child terms with annotated genes: cellular response to astaxanthin (1)
